GO term: protein localization to microvillus
Species: Xenopus laevis
Database: Gene Ontology annotations
Description: A process in which a protein is transported to, or maintained in, a location within a microvillus.
Identifier: GO:1904106
Synonyms: protein localisation in microvillus; protein localisation to microvillus; protein localization in microvillus
Parent terms: is a protein localization to actin cytoskeleton
Aspect: biological process
Evidence codes: IEA electronic annotation

Genes annotated directly (1):
- ush1c.S (USH1 protein network component harmonin S homeolog): acts upstream of or within, IEA
